# protein O-linked glycosylation

Organism: Drosophila melanogaster
Source: Gene Ontology annotations
Aspect: biological process
Evidence codes: IBA biological aspect of ancestor; IDA direct assay; IEA electronic annotation; IMP mutant phenotype

A glycoprotein biosynthetic process starting with the covalent linkage of carbohydrate or carbohydrate derivative unit via a glycosidic bond to the oxygen atom of a serine, threonine, hydroxylysine, hydroxyproline or tyrosine side chain in a protein, which can be further elongated with the sequential addition of sugar units resulting in the formation of a protein O-linked glycan.

Genes annotated directly (7):
- rt (rotated abdomen): involved in, IEA
- Eogt (EGF-domain O-GlcNAc transferase): involved in, IDA PMID:22158438
- sxc (super sex combs): involved in, IEA; IBA
- tw (twisted): involved in, IEA
- Pgant6 (Polypeptide N-Acetylgalactosaminyltransferase 6): involved in, IBA; IEA
- Oga (O-GlcNAcase): involved in, IMP PMID:26957542; IMP PMID:32094227
- Xxylt (Xyloside xylosyltransferase): involved in, IEA

Genes annotated directly: involved in, IBA (14):
- CG10000 (uncharacterized protein)
- CG31139 (uncharacterized protein)
- CG31776 (uncharacterized protein)
- CG7579 (uncharacterized protein)
- Pgant1 (Polypeptide N-Acetylgalactosaminyltransferase 1)
- Pgant2 (Polypeptide N-Acetylgalactosaminyltransferase 2)
- Pgant3 (Polypeptide N-Acetylgalactosaminyltransferase 3)
- Pgant35A (Polypeptide N-acetylgalactosaminyltransferase 35A)
- Pgant4 (Polypeptide N-Acetylgalactosaminyltransferase 4)
- Pgant5 (Polypeptide N-Acetylgalactosaminyltransferase 5)
- Pgant7 (Polypeptide N-Acetylgalactosaminyltransferase 7)
- Pgant8 (Polypeptide N-Acetylgalactosaminyltransferase 8)
- Pgant9 (Polypeptide N-Acetylgalactosaminyltransferase 9)
- rumi (rumi)

Further genes annotated to more specific terms (39):
beta3GalTII beta4GalT7 botv C1GalTA CG15385 CG15651 CG31743 CG31915 CG3253 CG7304 Chpf Chsy Csgalnact fng FucT6 GlcAT-I GlcAT-P GlcAT-S Hs2st Hs3st-A Hs3st-B Hs6st Hsepi O-fut1 O-fut2
oxt Papst2 Plod sfl sgl shams sll sotv Sulf1 Tmtc1 Tmtc2 Tmtc3 Tmtc4 ttv

Identifier: GO:0006493
Synonyms: protein amino acid O-linked glycosylation
Parent terms: is a glycoprotein biosynthetic process
Child terms with annotated genes: protein O-linked glycosylation via N-acetylgalactosamine (19); protein O-linked glycosylation via mannose (8); protein O-linked glycosylation via fucose (4); protein O-linked glycosylation via glucose (4); protein O-linked glycosylation via galactose (2); protein O-linked glycosylation via xylose (24)
